# BENOXINATE HYDROCHLORIDE

Organism: Homo sapiens
Source: DGIdb

Targets (11):
- RAD52 (RAD52 DNA repair protein): DTC
- SCN5A (sodium voltage-gated channel alpha subunit 5): blocker; ChEMBL
- SCN1A (sodium voltage-gated channel alpha subunit 1): blocker; ChEMBL
- SCN3A (sodium voltage-gated channel alpha subunit 3): blocker; ChEMBL
- SCN8A (sodium voltage-gated channel alpha subunit 8): blocker; ChEMBL
- SCN7A (sodium voltage-gated channel alpha subunit 7): blocker; ChEMBL
- SCN11A (sodium voltage-gated channel alpha subunit 11): blocker; ChEMBL
- SCN2A (sodium voltage-gated channel alpha subunit 2): blocker; ChEMBL
- SCN10A (sodium voltage-gated channel alpha subunit 10): blocker; ChEMBL
- SCN4A (sodium voltage-gated channel alpha subunit 4): blocker; ChEMBL
- SCN9A (sodium voltage-gated channel alpha subunit 9): blocker; ChEMBL
